Transcription factor: CENPT (centromere protein T)
Species: Homo sapiens
Database: ChEA3 tissue library, all tissues
Content: genes co-expressed with the factor in samples of this tissue

Co-expressed genes (300):
TMEM259, TAF1C, RHOT2, MAN2C1, SNRNP70, LENG8, CDC37, ANAPC2, HDAC10, CXXC1, ARFGAP1, MINK1, CLASRP, ACAP3, TRABD, MAPK8IP3, TUBGCP6, WASH2P, KIFC2, WDR6, ATXN2L, FASTK, REXO1, KAT2A, ARHGAP4,
DPP7, RUSF1, PPP1R12C, LMF2, SF3A2, SH2B1, SGSM2, SH3GLB2, FAM193B, DCAF15, CPSF1, EML3, SIN3B, PILRB, XAB2, RAB11B, AKAP8L, WBP2, IDUA, TYK2, PFKL, SKIC2, SBF1, ACADVL, ACIN1,
SUPT5H, TAOK2, SGSM3, DGKZ, CCNL2, ENGASE, HDAC7, NDOR1, FAM156B, INPPL1, ULK3, PPP6R1, LRCH4, CLCN7, AP1G2, DNM2, HGS, PIEZO1, OSBPL7, CIC, SGTA, MIB2, ARHGEF1, SF1, POLRMT,
SYMPK, LRRC14, ATP13A1, ARSA, INF2, CDK5RAP3, CMTM5, SMG5, AP2M1, TAGLN2, MOGS, INO80E, NEURL4, TSC2, ZNF692, DDX11L2, SPPL2B, HSF1, INTS1, PYCR2, TRMT1, STXBP2, GAK, ARL6IP4, CAMTA2,
SMPD4, STRN4, RP11-514P8.6, TNK2, MIGA2, BTBD2, TREML1, NISCH, PCED1A, SCGB1C2, RAVER1, GTF3C5, RP11-578F21.9, SHARPIN, MAF1, GP9, ZMIZ2, FAAP100, STK25, UNC13D, FBXL6, CNOT3, CHERP, SRRT, SRRM2,
IKBKG, CAPN15, SLC38A10, AQP10, DDX11L9, PDLIM7, LDB1, ATG4B, UBA7, NDUFV1, RP11-1180F24.1, TEPSIN, ARRDC1, MAX, P2RX1, U2AF2, TRPC4AP, PPP5C, KLF16, TMEM175, HDAC5, ACRBP, SCAF1, CHTF18, LZTR1,
AKAP17A, CABP5, TMEM94, SCGB1C1, AP5Z1, KDM5C, PPBPP2, MAN1B1, CSNK1G2, PPP4C, PRRC2A, GRK2, NUCB1, CTDSP1, PTCRA, POM121, NELFB, GAS2L1, MED15, CCAR2, ABCA7, ILF3, HSF4, C1orf159, ZDHHC8,
POLD1, FBRS, PKD1P1, BSG, RNF40, CMTR1, ABHD17A, NSUN5P1, PRKCSH, RNF167, SDF4, DUS1L, CUL9, ZNF865, AMDHD2, CABIN1, TOP3B, FUS, OAZ1, PPP6R2, OGFR, PTBP1, WASH3P, NPEPL1, TELO2,
GGT7, SLC75A1, RHPN1, KMT2B, TAFAZZIN, PTPN18, ATN1, PF4V1, PTPA, MEN1, CIZ1, CLPTM1, TSPAN32, RP11-958N24.1, FHIP2B, KLHL17, GSTA6P, MLF2, MED16, MAP3K7CL, ENTPD6, TMC6, SUN2, PAXX, FERMT3,
XXBAC-BPG32J3.20, SMIM5, RELL2, PSMD3, MYO15B, METTL26, BAG6, PRR12, DENND4B, MAFK, PLCG1, ERF, CCND3, LY6G6F, NCLN, PIGQ, UBA1, RTEL1, ZYX, EXOC7, VPS51, FBXW5, BSDC1, ARF1, ATXN7L3,
THOP1, ATG9A, PLEKHG4, RANGAP1, GDI1, ZFTRAF1, PKD1, SART1, GTF2H4, ZNF598, BRAT1, NBEAL2, PHRF1, LZTS2, CRTC2, MICALL2, RUFY1, USP5, TMEM63A, PF4, TRAPPC14, RBM42, RFNG, PTGES2, TRMT2A,
SLC4A2, UBALD1, TRAPPC1, UBTF, FLII, MAZ, CLSTN3, RBM14, WASH7P, GRAP2, TCIRG1, MPIG6B, PNPLA6, ULK1, SCRIB, GPAA1, MXD4, GANAB, CHPF2, NAT8B, HNRNPUL1, INTS11, NFE2, RAB35, ZSWIM8
